glucokinase activity
Nakaseomyces glabratus CBS 138, Gene Ontology annotations

Catalysis of the reaction: ATP + D-glucose = ADP + D-glucose-6-phosphate.

Identifier: GO:0004340
Parent terms: is a hexokinase activity
Aspect: molecular function
Evidence codes: IEA electronic annotation

Genes annotated directly (1):
- CAGL0A04829g: enables, IEA
